Decreased size of nerve terminals
Homo sapiens, Human Phenotype Ontology gene annotations

A reduction in the size of nerve terminals.

Identifier: HP:0003443
Parent terms: is a Abnormal peripheral nervous system morphology

Genes with this phenotype in their diseases (7):
- CHRNA1 (cholinergic receptor nicotinic alpha 1 subunit): myasthenic syndrome, congenital, 1A, slow-channel (OMIM:601462)
- CHRNE (cholinergic receptor nicotinic epsilon subunit): congenital myasthenic syndrome 4C (OMIM:608931)
- COL13A1 (collagen type XIII alpha 1 chain): Synaptic congenital myasthenic syndrome (ORPHA:98915, frequent)
- COLQ (collagen like tail subunit of asymmetric acetylcholinesterase): Synaptic congenital myasthenic syndrome (ORPHA:98915, frequent); congenital myasthenic syndrome 5 (OMIM:603034)
- GFPT1 (glutamine--fructose-6-phosphate transaminase 1): congenital myasthenic syndrome 4C (OMIM:608931)
- LAMB2 (laminin subunit beta 2): Synaptic congenital myasthenic syndrome (ORPHA:98915, frequent)
- MUSK (muscle associated receptor tyrosine kinase): congenital myasthenic syndrome 4C (OMIM:608931)
